Organism: Homo sapiens
Source: Enrichr library PhenGenI Association 2021
Set type: genes mapped to variants associated with a trait
Resource: https://www.ncbi.nlm.nih.gov/gap/phegeni

Genes (14):
- MBL2 (mannose binding lectin 2)
- FOXL1 (forkhead box L1)
- WNT16 (Wnt family member 16)
- RPL39P30 (ribosomal protein L39 pseudogene 30)
- GPATCH1 (G-patch domain containing 1)
- SPTBN1 (spectrin beta, non-erythrocytic 1)
- TMEM135 (transmembrane protein 135)
- CCDC170 (coiled-coil domain containing 170)
- RNA5SP241 (RNA, 5S ribosomal pseudogene 241)
- RSPO3 (R-spondin 3)
- THAP12P3 (THAP domain containing 12 pseudogene 3)
- FDPSP7 (farnesyl diphosphate synthase pseudogene 7)
- ESR1 (estrogen receptor 1)
- POMZP3 (POM121 and ZP3 fusion)

Gene set: Fractures, Bone
